Organism: Homo sapiens
Source: Harmonizome dataset HMDB Metabolites of Enzymes
Set type: metabolite
Association: protein-metabolite associations by manual literature curation
Measurement: association by literature curation

Genes (34):
APOA1, APOA4, APOA5, APOB, APOC3, APOE, CD36, CEL, CES1, CETP, CPT1A, CPT1B, CPT2, DGAT1, DGAT2, LIPA, LIPC, LIPE, LIPF, LIPG, LPL, MGLL, MOGAT1, MOGAT2, MOGAT3,
MTTP, P4HB, PLB1, PNLIP, PNLIPRP1, PNLIPRP2, PNPLA3, PNPLA4, SLC27A1

Gene set: TG(18:2(9Z,12Z)/22:1(13Z)/18:3(6Z,9Z,12Z))
Link: http://www.hmdb.ca/metabolites/HMDB52592
